microRNA set: interleukin-23 receptor complex (GO:0072536)
Species: Homo sapiens
Database: miEAA, GO Annotations indirect mature

microRNAs (36):
hsa-miR-568, hsa-miR-101-3p, hsa-miR-3934-5p, hsa-miR-764, hsa-miR-125a-3p, hsa-miR-4295, hsa-miR-375-3p, hsa-miR-301b-3p, hsa-miR-8485, hsa-miR-3666, hsa-miR-125a-5p, hsa-miR-640, hsa-miR-148b-3p, hsa-miR-130a-3p, hsa-miR-16-5p, hsa-miR-216a-5p, hsa-miR-130b-3p, hsa-miR-125b-5p, hsa-miR-148a-3p, hsa-miR-124-3p, hsa-miR-5692a, hsa-miR-135a-5p, hsa-miR-548as-3p, hsa-miR-301a-3p, hsa-miR-195-5p,
hsa-miR-4777-3p, hsa-miR-454-3p, hsa-miR-152-3p, hsa-miR-378a-5p, hsa-miR-6736-3p, hsa-miR-6854-5p, hsa-miR-6790-3p, hsa-miR-335-5p, hsa-miR-204-5p, hsa-miR-6787-3p, hsa-miR-6821-3p
